Organism: Homo sapiens
Source: Harmonizome dataset GeneRIF Biological Term Annotations
Set type: biological term
Association: gene-biological term associations from literature-supported statements describing functions of genes
Measurement: association by literature curation

Genes (36):
CCL2, CTLA4, GDF15, CCL4, IRF5, ITK, STX11, GZMB, IL16, TNFSF12, SH2D1A, KIR2DS5, IL18, XIAP, ATF5, TNF, GNLY, SRGN, CXCL9, PRF1, STX1A, CXCL8, AP3B1, UNC13D, CD47,
CD163, RAB27A, ARF6, RIGI, P2RX7, HMOX1, LAMP1, SLC40A1, STXBP2, CXCL10, IL1A

Gene set: hemophagocytic
